# nf-kappab

Organism: Homo sapiens
Source: Harmonizome dataset Phosphosite Textmining Biological Term Annotations
Set type: biological term
Association: protein-biological term associations by occurrence of biological term in abstracts of publications describing phosphosite on protein
Measurement: association by text-mining

Genes (202):
MST1R, LCP2, NFKBIA, BLNK, CD28, OPTN, LY96, MERTK, TRAF2, RNF7, RAF1, IKBKE, RELB, DCP1A, TAB1, NDRG1, RET, LCK, STAT1, ITGB3, TAB2, PRKRA, CARD11, IP6K2, TP63,
ZC3H12A, MDM2, CASP1, NFKB2, TBK1, TAX1BP1, CRTC2, MYD88, ZAP70, NKX3-2, VCP, IRAK1, TXN, MAPK1, REL, RPS6, CHUK, TLR3, MAP2K1, INSR, TIRAP, CDKN1B, GLO1, BAD, MAPK3,
MAP4K1, ATF4, MAPK8, BTK, CSNK1E, RPS3, NFKBIE, TLR8, RPS6KA3, MAP3K8, TBL1X, EIF4EBP1, IER3, RB1, IL1R1, RPS6KB1, CDK1, STING1, JUN, IRS1, H3-3B, MYC, CREB1, CDC34, CFLAR,
EIF4E, IRF3, CEBPB, LRRFIP2, AGAP2, PRKCZ, PRKCD, GSK3B, PLCG1, PRKCQ, BLVRA, STAT5A, PRKAA1, RPS6KA5, PRKD1, NFKB1, WWOX, PRKCE, SIRPA, RIPK2, MAPK14, MTOR, HTT, TP53, TRAF3IP2,
LRRK2, NCOA3, FOXO1, PIAS1, TAB3, POLR2A, RPS6KA4, TLR5, BCL10, JAK1, CDKN2A, CCDC50, MITF, CSF2RB, GAB2, CARD9, IBTK, LIME1, PIK3R1, JAK2, PPP2CA, IKBKG, WASL, NCOR2, IRF7,
PELI1, NR3C1, HSPB1, ATM, C3AR1, DOK1, STAT5B, BANP, MAP3K3, MAP3K2, MAP3K7, MAP2K2, TLR4, IRF4, PRKCI, HMGA2, TSC1, S100A9, PXN, PTK2, ACACA, H3-3A, NRIP1, IRAK1BP1, ESR1,
AKT1, CD79A, BCL3, TRAF1, MAVS, ATF2, RPS6KA1, NFKBIB, CHEK1, PAK1, TP73, STAT3, TNFRSF1A, PIDD1, SRC, SYK, PRKCB, MAPK9, PRKAA2, STK39, TGM2, APBB2, CREBBP, CDK2AP1, TRADD,
SMAD2, MAP3K14, EGFR, TAGLN, BEX1, THEMIS2, TBL1XR1, NCOA2, TNFAIP3, TRIP6, NR2F6, SGK1, EIF2AK2, H3C1, ATF1, EIF2S1, CCND1, PRKCA, TRAF4, SNAP23, RELA, IKBKB, IRS2, CTNNB1, EP300,
FOXO3, CYLD
